# NMDA selective glutamate receptor complex

Organism: Rattus norvegicus
Source: Gene Ontology annotations
Aspect: cellular component
Evidence codes: IBA biological aspect of ancestor; IDA direct assay; IEA electronic annotation; IPI physical interaction; ISO sequence orthology; ISS sequence or structural similarity; TAS traceable author statement

An assembly of four or five subunits which form a structure with an extracellular N-terminus and a large loop that together form the ligand binding domain. The C-terminus is intracellular. The ionotropic glutamate receptor complex itself acts as a ligand gated ion channel; on binding glutamate, charged ions pass through a channel in the center of the receptor complex. NMDA receptors are composed of assemblies of NR1 subunits (Figure 3) and NR2 subunits, which can be one of four separate gene products (NR2A-D). Expression of both subunits are required to form functional channels. The glutamate binding domain is formed at the junction of NR1 and NR2 subunits. NMDA receptors are permeable to calcium ions as well as being permeable to other ions. Thus NMDA receptor activation leads to a calcium influx into the post-synaptic cells, a signal thought to be crucial for the induction of NMDA-receptor dependent LTP and LTD.

Genes annotated directly (9):
- Grin2d (glutamate ionotropic receptor NMDA type subunit 2D): part of, IDA PMID:17050728; IDA PMID:23625947; IBA; IEA; 1 more
- Ptk2b (protein tyrosine kinase 2 beta): part of, IDA PMID:11239437
- Grin3a (glutamate ionotropic receptor NMDA type subunit 3A): part of, IDA PMID:17182766; IEA; ISO
- Eps8 (EGFR pathway substrate 8, signaling adaptor): part of, ISO
- Grin1 (glutamate ionotropic receptor NMDA type subunit 1): part of, TAS PMID:12535174; IDA PMID:17050728; IDA PMID:18177891; IDA PMID:22493736; 9 more
- Grin2c (glutamate ionotropic receptor NMDA type subunit 2C): part of, IDA PMID:36959261; IPI PMID:36959261; IBA; IEA; 1 more
- Grin3b (glutamate ionotropic receptor NMDA type subunit 3B): part of, IDA PMID:11823786; IEA; ISO
- Grin2a (glutamate ionotropic receptor NMDA type subunit 2A): part of, IDA PMID:22493736; IDA PMID:23625947; IPI PMID:24462099; IDA PMID:28384476; 5 more
- Grin2b (glutamate ionotropic receptor NMDA type subunit 2B): part of, IDA PMID:1350383; IDA PMID:24876489; IPI PMID:24876489; IDA PMID:28384476; 5 more

Identifier: GO:0017146
Synonyms: N-methyl-D-aspartate selective glutamate receptor complex; NMDA-selective glutamate receptor
Parent terms: is a ionotropic glutamate receptor complex
